Organism: Homo sapiens
Source: Enrichr library Rare Diseases GeneRIF Gene Lists
Set type: genes associated with a disease
Resource: https://www.ncbi.nlm.nih.gov/gene/about-generif

Genes (26):
- OPN1LW (opsin 1, long wave sensitive)
- OPN1SW (opsin 1, short wave sensitive)
- PDE6H (phosphodiesterase 6H)
- TRPM1 (transient receptor potential cation channel subfamily M member 1)
- CNGB3 (cyclic nucleotide gated channel subunit beta 3)
- NYX (nyctalopin)
- KCNV2 (potassium voltage-gated channel modifier subfamily V member 2)
- CABP4 (calcium binding protein 4)
- RPE65 (retinoid isomerohydrolase RPE65)
- PDE1B (phosphodiesterase 1B)
- GRM6 (glutamate metabotropic receptor 6)
- PDE6C (phosphodiesterase 6C)
- OPA1 (OPA1 mitochondrial dynamin like GTPase)
- ATF6 (activating transcription factor 6)
- BDNF (brain derived neurotrophic factor)
- RIPK3 (receptor interacting serine/threonine kinase 3)
- GPR179 (G protein-coupled receptor 179)
- MFSD8 (major facilitator superfamily domain containing 8)
- GNAT2 (G protein subunit alpha transducin 2)
- CACNA2D4 (calcium voltage-gated channel auxiliary subunit alpha2delta 4)
- OPN1MW (opsin 1, medium wave sensitive)
- SLC38A8 (solute carrier family 38 member 8)
- TEX28 (testis expressed 28)
- GUCA1A (guanylate cyclase activator 1A)
- CACNA1F (calcium voltage-gated channel subunit alpha1 F)
- CNGA3 (cyclic nucleotide gated channel subunit alpha 3)

Gene list: Achromatopsia 3
